detection of chemical stimulus involved in sensory perception of pain
Homo sapiens, Gene Ontology annotations

The series of events involved in the perception of pain in which a chemical stimulus is received and converted into a molecular signal.

Identifier: GO:0050968
Synonyms: perception of pain, detection of chemical stimulus; perception of pain, sensory detection of chemical stimulus; perception of pain, sensory transduction of chemical stimulus; sensory detection of chemical stimulus during perception of pain; sensory transduction of chemical stimulus during perception of pain
Parent terms: is a detection of chemical stimulus involved in sensory perception; part of sensory perception of pain
Aspect: biological process
Evidence codes: IBA biological aspect of ancestor; IEA electronic annotation; ISS sequence or structural similarity

Genes annotated directly (3):
- ASIC3 (acid sensing ion channel subunit 3): involved in, ISS
- CARTPT (CART prepropeptide): involved in, IEA
- TRPA1 (transient receptor potential cation channel subfamily A member 1): involved in, IBA
